Organism: Homo sapiens
Source: miEAA, NPInter mature

microRNAs (3):
- hsa-miR-4793-3p
- hsa-miR-106a-3p
- hsa-miR-936

microRNA set: RP11-282D2.2
